# regulation of establishment of T cell polarity (GO:1903903)

Organism: Homo sapiens
Source: miEAA, GO Annotations indirect mature

microRNAs (30):
- hsa-miR-548an
- hsa-miR-6828-3p
- hsa-miR-4533
- hsa-miR-5196-5p
- hsa-miR-8080
- hsa-miR-767-3p
- hsa-miR-1304-5p
- hsa-miR-6728-3p
- hsa-miR-9500
- hsa-miR-6805-3p
- hsa-miR-584-3p
- hsa-miR-4510
- hsa-miR-124-3p
- hsa-miR-6127
- hsa-miR-6834-5p
- hsa-miR-6129
- hsa-miR-6133
- hsa-miR-6130
- hsa-miR-103b
- hsa-miR-8485
- hsa-miR-5691
- hsa-miR-1226-5p
- hsa-miR-335-5p
- hsa-miR-3126-5p
- hsa-miR-6734-5p
- hsa-miR-603
- hsa-miR-558
- hsa-miR-3194-3p
- hsa-miR-6875-5p
- hsa-miR-4747-5p
